Organism: Homo sapiens
Source: Harmonizome dataset DISEASES Text-mining Gene-Disease Association Evidence Scores 2025
Set type: disease
Association: gene-disease associations from automated text-mining of biomedical literature
Measurement: association by text-mining

Genes (233):
IFNA1, IFNA2, IFNA17, IFNA16, IFNA21, IFNA8, IFNA14, IFNA10, IFNA7, IFNA6, IFNA5, IFNA13, IFNA4, TRIM21, SSB, CD81, PRTN3, TNFSF13B, CD5, IFNL3, MYOM2, ALB, CR2, C3, CD4,
CD19, LOC102723407, CRP, GPT, CD27, MPO, DUSP1, TNF, MAG, CD8A, MYD88, B2M, IFNG, IL6, PLA2R1, FCRL4, CXCL10, RO60, SERPING1, BTK, F2, MME, SDC1, C4A, C1QBP,
HP, IL10, CFHR5, BCR, BCL2, IL1B, CD38, IL2, TNFRSF13C, C4B, CD22, ADAMTS13, APOH, HLA-DRB1, TLR9, TNFRSF25, TLR7, AICDA, CXCR3, CXCL9, CFH, CD40LG, F3, CXCR4, IL4,
ACE, ENO1, CFP, CD40, CXCR5, TNFAIP3, CXCL13, CD79A, CLDN1, CNOT11, CFB, FCRL5, TG, IL17A, HLA-DQA1, SPATA31A3, CD46, C1S, ITGAX, IL1A, TSLP, CLDN7, FOXP3, BCL6, BPIFA2,
FN1, CD86, VWF, GPT2, TNFRSF13B, EPO, TLR3, APOL1, IFNB1, FCGR3A, TGFB1, CXCL8, SERPINC1, CD79B, CFHR1, DNAJB9, IL18, ACTA1, SPN, STAT4, FCGR3B, AFP, CXCL11, IL5, WDR11,
CD68, PTPRC, CFHR3, RAPGEF1, FCGR2B, CTLA4, MASP1, CLEC18A, MBL2, MALT1, INS, OCLN, CD80, SCARB1, THBD, TNFRSF10A, IL7, PAX5, CD55, FAS, REN, C1R, NCAM1, C5AR1, CKMT2,
TLR4, CKMT1B, CKB, TBX21, NFKB1, CKM, TPO, SNRNP70, HLA-DQB1, CD69, CD59, TLR2, NOTCH4, CARD11, NLRP3, CD52, CFI, ITIH4, FCRLA, CR1, DUSP5, IL15, CTTNBP2, DGKE, IRAK1,
FCGR2A, IGLL5, THSD7A, HLA-DQA2, MX1, CSF3, IRF5, CFHR2, OR5H15, SPTAN1, DNAL1, MASP2, CCR5, CCL2, CCND1, FCRL3, JAK2, ITGAE, IL22, IFIH1, IFNL1, STAT3, CA6, TP53, THPO,
FCAR, FCER1G, C5, CD28, TLR8, ERVW-1, CST3, STAT1, FASLG, SIGLEC6, PLCG2, CDR2, HAMP, CD72, UROD, IL13, ASZ1, IL7R, CD2, SEPSECS, TNFRSF21, OR2G3, CD7, ICOS, PTH,
SOX5, PLG, TNFRSF8, AGRN, CCL5, APLP1, NPPB, MAVS

Gene list: Cryoglobulinemia
A condition characterized by the presence of cryoglobulins in the blood. Cryoglobulins are abnormal proteins that precipitate within the microvasculature on exposure to cold; microvasculature effects of cryoglobulinemia may result in restricted tissue blood flow, tissue hypoxia, and tissue necrosis. --2004 (Experimental Factor Ontology, EFO_0005846)
